Penicillium brasilianum: curated Gene Ontology annotations
Source: UniProt-GOA
Evidence codes: EXP inferred from experiment; IDA direct assay; ISS sequence or structural similarity

paraherquonin biosynthetic process (biological process, GO:0140874)
- prhC (Isomerase prhC): acts upstream of or within, IDA PMID:28759016
- prhJ (FAD-binding monooxygenase prhJ): acts upstream of or within, IDA PMID:27602587
- prhI (Short chain dehydrogenase prhI): acts upstream of or within, IDA PMID:27602587
- prhA (Multifunctional dioxygenase prhA): acts upstream of or within, IDA PMID:29317628
- prhK (FAD-binding monooxygenase prhK): acts upstream of or within, IDA PMID:27602587

mitochondrion (cellular component, GO:0005739)
- pbrD (Dihydroxy-acid dehydratase pbrD, mitochondrial): located in, ISS

dihydroxy-acid dehydratase activity (molecular function, GO:0004160)
- pbrD: enables, ISS

dioxygenase activity (molecular function, GO:0051213)
- prhA: enables, IDA PMID:27602587

geranylfarnesyl diphosphate synthase activity (molecular function, GO:0044687)
- PbSS (Sesterbrasiliatriene synthase PbSS): enables, EXP PMID:28671289

geranylgeranyl diphosphate synthase activity (molecular function, GO:0004311)
- PbSS: enables, EXP PMID:28671289

isomerase activity (molecular function, GO:0016853)
- prhC: enables, IDA PMID:28759016

monooxygenase activity (molecular function, GO:0004497)
- prhJ: enables, IDA PMID:27602587
- prhK: enables, IDA PMID:27602587

oxidoreductase activity (molecular function, GO:0016491)
- prhI: enables, IDA PMID:27602587
